Gene set: PMC7892974-Table 6.XLSX-Up F-AF Vs L-AF-Unnamed 7
Species: Homo sapiens
Database: Enrichr library Rummagene signatures
Study: PMC7892974
Set type: gene sets mined from supplementary tables of open-access papers
Resource: https://rummagene.com/

Labelled up (294):
CORO7, RASD2, EPB41, MMRN2, DHX34, SEMA6D, ARAP3, SLCO3A1, SIGLEC1, MCM3AP, CMTM8, PLEKHN1, TANC2, IGFBP2, MXRA7, BLM, SDCCAG8, UGCG, POR, LHX6, TASL, XKRX, B3GALNT1, RTN1, RAB3IL1,
REM1, ARHGAP36, NIPA1, SEC31B, WNT8B, HSPA12A, CRTAC1, SLC23A2, QSER1, DACH1, ZNF451, ELMO1, MYO5A, SULF1, B3GNT9, MECR, NCAPH2, LMCD1, TMEM255B, PTPN12, SERINC3, SLC4A11, LOXL2, IL17C, CNTFR,
NID1, ADGRG1, TACC2, ILDR2, ADGRF5, ATP8A1, CRYBA1, COL28A1, ADAMTS9, NR5A2, PLEKHA7, PPFIBP1, PLXNB2, KCNJ2, SRGAP3, AKAP11, NECAB3, SMAD7, AKT3, STAB1, CFAP70, OGFR, SCD, NTNG2, FAF1,
HOXB2, IFFO2, KCNB2, RPF2, MACF1, DHCR24, PDE8B, ABCG2, MYO1C, PALD1, TNC, TEX2, PNISR, MMP24, ITIH5, LOX, MNX1, LRRC75B, TEKT2, STOX2, HACD1, CA10, GRIK3, ANK3, TMEM72,
ZP1, PLXND1, AKAP12, MGST3, ANO5, FAM149B1, VAV3, PPP1R9A, ADAMTS2, FASN, RRP7BP, QSOX1, CDC42BPA, CD36, MFN1, QKI, MINDY4, UCHL1, PHEX, ANKS1B, LMX1A, RET, BRF1, SHANK3, GPR132,
BROX, GPAT3, KDR, GRIK1, SLC8A3, VAT1, GAS6, FOLH1B, SIGLEC24P, SIGLECL1, DDAH1, PTCHD3, ALG6, CHSY3, RFFL, CACNB4, KIAA0930, RRP7A, RAPGEF5, NRARP, STARD13, RFTN1, SCG5, GPAM, CENPU,
INF2, MICA, SNAI1, RANBP3L, MYO1D, PLEKHD1, PDE9A, FGFRL1, MMD2, HSF2BP, DACH2, CACNB2, SNTA1, VPS13A, ATF2, ADGRL3, GAN, SLIT2, PTPRB, KCTD21, TSPO, FOLH1, RNF152, SEMA3G, MEF2C,
SMOC1, NAV1, STXBP4, ULK2, STK39, ALS2CL, NCF2, FARP1, SULF2, SLC1A6, RAB23, TRPC6, MYPN, PSD3, GSDMA, SGTB, ATG101, GBA2, CFAP73, ARHGEF6, CLSTN2, UBASH3B, LANCL2, CDV3, CEP57L1,
PROCA1, ANKS1A, CRMP1, EML4, ANXA5, FERMT2, NUAK2, EPB41L1, HEG1, PDE6B, ACSL1, HECTD4, LYPD1, DOK2, MAGI1, CHADL, ARHGAP12, NCF4, CHRDL2, PIK3CB, CMC2, KIAA1549, MATN1, BABAM2, GPC4,
ZBTB18, DLL4, INHBB, PCSK2, DNASE1L3, MSRB3, ANGPT2, SDC3, ANO6, LRRC9, VWF, PCDHA10, MGAM, ATP8B3, COL4A2, SHROOM4, PON2, DOT1L, VWA1, APLNR, CNTN3, TMEM170B, COQ8A, NFATC1, PCDHA11,
STON2, BCL2L11, MICB, CMIP, NOTCH1, UAP1L1, ARHGAP26, ITGAV, EXTL3, GUCY1A2, PANX2, HPSE2, FN1, PRIMA1, LRRC8A, ADAMTS15, DOCK4, KCNT2, HECW2, DMGDH, ADAMTSL2, CHRNB1, NPR3, HACD2, TCF15,
NFASC, USP45, NR4A3, ABHD3, COL4A1, ADM2, PLXNA2, DUSP1, CD80, LOXL3, CDH13, BMP6, THSD7B, SFXN5, REEP2, UCK2, DYSF, PALM2AKAP2, PHYHD1
